Gene list: very long-chain fatty acid metabolic process (GO:0000038)
Species: Caenorhabditis elegans
Database: WormEnrichr library GO Biological Process AutoRIF
Set type: genes linked to the term through PubMed papers that mention both

Genes (33):
dhs-28, acs-22, daf-22, sbp-1, mdt-15, acaa-2, mxl-3, fat-3, F46C5.9, nrf-6, nhx-2, nrf-5, elo-5, fat-7, elo-1, daf-16, daf-7, pept-1, daf-12, let-767, nhr-25, atgl-1, lbp-8, daf-2, abhd-5.1,
elo-6, ykt-6, nhr-80, lys-7, acs-20, ndg-4, elo-2, asp-18
